alpha-ketoglutarate-dependent xanthine dioxygenase activity
Candida albicans SC5314, Gene Ontology annotations

Catalysis of the reaction: xanthine + 2-oxoglutarate + O2 = urate + succinate + CO2.

Identifier: GO:0097641
Synonyms: 2-oxoglutarate-dependent xanthine dioxygenase activity
Parent terms: is a 2-oxoglutarate-dependent dioxygenase activity
Aspect: molecular function
Evidence codes: IBA biological aspect of ancestor; IEA electronic annotation

Genes annotated directly (1):
- CAALFM_C201540WA (uncharacterized protein): enables, IEA; IBA
